# positive regulation of inner ear auditory receptor cell differentiation

Organism: Mus musculus
Source: Gene Ontology annotations
Aspect: biological process
Evidence codes: IDA direct assay

Any process that activates or increases the frequency, rate or extent of auditory hair cell differentiation.

Genes annotated directly (1):
- Atoh1 (atonal bHLH transcription factor 1): acts upstream of or within, IDA PMID:11023859; IDA (positively regulates inner ear auditory receptor cell differentiation) PMID:19154718

Identifier: GO:0045609
Synonyms: positive regulation of auditory hair cell differentiation; up regulation of auditory receptor cell differentiation; up-regulation of auditory receptor cell differentiation; upregulation of auditory receptor cell differentiation
Parent terms: is a positive regulation of epidermal cell differentiation; is a regulation of inner ear auditory receptor cell differentiation; is a positive regulation of inner ear receptor cell differentiation
Regulates: positively regulates inner ear auditory receptor cell differentiation
